GO term: negative regulation of endoplasmic reticulum stress-induced eIF2 alpha phosphorylation
Species: Bos taurus
Database: Gene Ontology annotations
Description: Any process that stops, prevents or reduces the frequency, rate or extent of endoplasmic reticulum stress-induced eiF2alpha phosphorylation.
Identifier: GO:1903912
Synonyms: down regulation of eiF2alpha phosphorylation in response to endoplasmic reticulum stress; down regulation of eiF2alpha phosphorylation in response to ER stress; down regulation of regulation of translation initiation by eiF2alpha phosphorylation in response to endoplasmic reticulum stress; down-regulation of eiF2alpha phosphorylation in response to endoplasmic reticulum stress; down-regulation of eiF2alpha phosphorylation in response to ER stress; down-regulation of regulation of translation initiation by eiF2alpha phosphorylation in response to endoplasmic reticulum stress
Parent terms: is a negative regulation of protein phosphorylation; is a regulation of translational initiation
Regulates: negatively regulates eiF2alpha phosphorylation in response to endoplasmic reticulum stress
Aspect: biological process
Evidence codes: ISS sequence or structural similarity

Genes annotated directly (1):
- DNAJC3 (DnaJ heat shock protein family (Hsp40) member C3): involved in, ISS
